Isolated hyperchlorhidrosis
Homo sapiens, Orphanet rare diseases and associated genes

A rare genetic skin disease characterized by excessive salt wasting in sweat, leading to hyponatremic dehydration, hyperkalemia, and poor feeding and slow weight gain in infancy. Laboratory examination shows hyponatremia, hyperkalemia, increased aldosterone, and increased sweat chloride concentrations.

Identifier: ORPHA:542657
Parent terms: is a Genetic epidermal appendage anomaly; is a Epidermal appendage anomaly

Associated genes (1):
- CA12 (carbonic anhydrase 12): disease-causing germline mutation(s), PMID:21035102
